# GGAAGCC

Organism: Mus musculus
Source: miEAA, miRBase Seed family mature

microRNAs (1):
mmu-miR-671-5p
